Organism: Homo sapiens
Source: Human Reference Atlas ASCT+B tables
Organ: knee
References: https://doi.org/10.1136/ard-2022-223227

Gene markers (3):
- C11orf96 (chromosome 11 open reading frame 96)
- FST (follistatin)
- INHBA (inhibin subunit beta A)

Cell type: Prehypertrophic Chondrocyte, knee
Located in: Articular Cartilage of femur
